Structure: specialized hemal arch and spine
Species: Danio rerio
Database: Alliance of Genome Resources curated wild-type expression
Description: Modified hemal arches and spines that support the caudal fin.  In developing fish they articulate with preural 1, ural1 and ural2; in adults they articulate with the urostyle.
Identifier: ZFA:0000859
Synonyms: ha(pu); hemal arch (preural); specialized haemal arch and spine; specialized hemal arches and spines
Parent terms: is a endochondral bone; part of caudal fin skeleton
Child terms with annotated genes: hypural (20); parhypural (3)
Aspect: zebrafish anatomy

Genes expressed here (1):
- bglap (bone gamma-carboxyglutamate protein): (Juvenile:Days 30-44, immunohistochemistry) PMID:16458082; (Larval:Days 14-20, immunohistochemistry) PMID:16458082

Further genes annotated to more specific terms (19):
cpe, msmo1, wnt9b, ndst3, chrd, nog3, sox9a, prss12, ihha, dlx5a, ugt8, apbb2b, grhprb, col2a1a, tll1, bmp4, spock3, mettl14, uba6
